# Chondrocytes

Organism: Homo sapiens
Source: Enrichr library PanglaoDB Augmented 2021
Set type: marker genes of a cell type
Resource: https://panglaodb.se/

Genes (146):
ACAN ADAMTS12 ADAMTS2 ADAMTS5 ADAMTSL1 ADGRL4 AEBP1 AGER ANGPTL2 ATF4 ATRX BGN BMP2 BOC C1QTNF5 C1R C1S CALD1 CCDC80 CDH11 CHAD CHODL COL10A1 COL11A1 COL12A1
COL14A1 COL15A1 COL16A1 COL1A1 COL1A2 COL2A1 COL3A1 COL4A1 COL4A2 COL5A1 COL5A2 COL6A1 COL6A2 COL6A3 COL9A1 COL9A3 COMP CREB3L2 CRTAC1 CRYAB CSPG4 CTNNB1 CXCL12 CYTL1 DAAM2
DCN DDR2 DKK3 DLK1 EDNRA EFEMP2 EFS ELN EMP1 FAP FBN1 FBXL7 FGF18 FIBIN FMOD FN1 FNDC1 FRZB FSTL1 GADD45B GAS1 GJA1 GLI3 HAPLN1 HAS2
HMCN1 HTRA1 IGF2 IGFBP5 IGFBP7 IL10RA ISLR LAMA2 LAMA4 LCN2 LMOD1 LRP1 LTBP2 LUM MATN1 MATN3 MEDAG MFAP4 MGP MIA MMP13 MMP14 MMP2 MRGPRF MXRA5
NID1 NID2 NOG NRP2 OLFML2B OLFML3 PAMR1 PBX3 PCDH18 PDGFRA PDGFRB PDZRN3 PLPP3 PODN POSTN PRG4 PRRX1 PTHLH RHOJ RUNX2 RUNX3 S100A8 S100A9 SCRG1 SDC3
SEMA5A SFRP1 SGCD SHOX SLIT3 SMO SNAI2 SOD3 SOX6 SPARC STAT1 SULF1 TAGLN TCF4 THBS2 THY1 TIMP3 TMEM47 TNC VDR VEGFA
